Organism: Homo sapiens
Source: Harmonizome dataset Pathway Commons Protein-Protein Interactions
Set type: interacting protein
Association: protein-protein associations from low-throughput or high-throughput protein-protein interaction data
Measurement: association by data aggregation

Genes (316):
ABCA1 ABCA9 ABCB1 ABRA ACACA ACACB ACTC1 ADAMTS20 ADNP AGK AGPAT1 AHNAK AHNAK2 AIFM2 AJAP1 ALPK3 ANLN AP4B1 APP ARFGAP1 ARG1 ARID4B ARID5B ATM ATP5F1C
ATP5PO ATP6V1D BAHCC1 BICRA BMI1 BPTF BRD10 BRWD1 BUB1 C4A CACNA1G CALCOCO2 CALD1 CAVIN3 CBFB CCM2L CDC26 CDC42EP1 CDK5RAP2 CDV3 CENPV CEP170 CEP55 CFAP91 CFL1
CHAF1B CKAP4 CLEC11A CLSTN1 CNOT11 CNOT4 CNTN5 CPSF2 CROCC CSF1 CSMD2 CTBP1 CTR9 CYBA CYP2U1 DACT1 DDX24 DDX47 DDX51 DENND3 DENND6B DHX58 DIP2B DIRAS2 DNAH8
DNAJB12 DPM1 DUSP15 DYNC1LI1 DYNLRB1 EHHADH ELFN1 EP400 EPC1 ERBIN ERP44 ETV3 ETV6 EXOSC1 FAF2 FAM117B FANCM FASTKD1 FERMT3 FLNA FN1 FOSL2 FOXC2 FRMD6 FRMPD4
FZD10 FZR1 GABRR1 GEMIN5 GFPT1 GPR158 GSK3B GTF3C4 H1-1 H2AC4 H2AZ1 H2BC14 H3-3A HADHB HCFC2 HIRA HK1 HNRNPC HOXA10 HOXB5 HSD17B4 HSPB1 IGF2BP2 IL16 IL1B
IMMT INSM1 ITGAL JUN KALRN KANK2 KARS1 KCNG3 KIAA0319 KIF12 KIF20B KLF10 KMT2A LBX2 LCN12 LGALS1 LGALS7B LIMS1 LOX LRP1B LUZP1 MAGEB10 MAGI1 MAP1A MAP3K1
MAP3K5 MAP3K7 MAP7D1 MAST4 MATN4 MAX MCF2L2 MCM4 MCTP2 MED12L MFHAS1 MIB1 MIDEAS MRGBP MRPL14 MRTFA MTRF1 MUC3A MUC5AC MYC MYO18A MYO1D NAIP NAV3 NCOR1
NCOR2 NFIL3 NOMO2 NPC1L1 NPR1 NPTX2 NRDC NRF1 NUP98 OBSCN OPHN1 OTUD4 PADI2 PALD1 PCBP2 PDHA2 PDLIM4 PDS5B PFDN2 PGD PHF20 PHF6 PITX2 PKM PLA2G4A
PLEKHH1 PLOD2 PML POLG POLR3A POP4 PPA2 PPIP5K2 PPP2R3B PREX2 PRG4 PRKAR1B PRNP PRR11 PRRC2A PSMA3 PSMC1 PSMD2 PTBP1 QPCTL RAB11FIP5 RAD50 RAG1 RALGAPA1 RBFA
RBFOX2 RBM10 RBM39 RFX7 RIMS2 RNF2 RPL26L1 RPP30 RPRD2 RPS16 RPS2 RPS21 RPS27L RRM1 RRP1B RUNX1 RUNX2 SACS SAMD9L SBNO2 SDF4 SDHA SEC11C SERPINH1 SETX
SGO2 SH3RF1 SHANK2 SHE SIPA1L3 SLC25A10 SMARCA5 SMC6 SMTN SMYD4 SNRPD2 SNRPF SNX19 SPATA31H1 SQOR ST6GALNAC6 SUCLG1 SUCLG2 SYNE1 TAF2 TBL2 TDG TENM2 TEX2 TMEM131L
TMPRSS11A TNFRSF18 TNPO1 TNR TNS2 TPH1 TPP1 TRABD2A TRAK1 TRAP1 TRPM1 TRRAP TUBA4A TUBB3 TUBB6 TUFM TXN UBA1 UBA52 UBC UBTF UQCRFS1 USP10 USP36 USP48
WDFY3 WIPF1 XKRX XYLT1 YAF2 ZBTB18 ZBTB40 ZC3H18 ZC3H7B ZFHX3 ZNF106 ZNF354B ZNF541 ZNF586 ZNF703 ZZEF1

Gene set: ZNF740
zinc finger protein 740.  (NCBI Entrez Gene Database, 283337)
Link: http://www.ncbi.nlm.nih.gov/gene/283337
